# regulation of developmental process

Organism: Homo sapiens
Source: Harmonizome dataset GO Biological Process Annotations 2015
Set type: biological process

Any process that modulates the frequency, rate or extent of development, the biological process whose specific outcome is the progression of a multicellular organism over time from an initial condition (e.g. a zygote, or a young adult) to a later condition (e.g. a multicellular animal or an aged adult). (Gene Ontology, GO_0050793)

Genes (1941):
MEGF8, FZD3, ATRN, CTNNB1, EGLN1, NR2E1, SDC2, PRLH, LIMK1, TGFBR3, DNMT3B, ASXL2, NR2F1, GATA2, TLX3, RAF1, CAMK1, HTATIP2, PIAS1, GRIN1, SRSF6, GPRC5B, ZNF488, AMELX, CELSR1,
KIF13B, KRT1, STAT6, CCDC85B, STRIP1, TNIK, PCID2, TP63, E2F1, ADGRL1, PIK3R6, LAMA2, NFIB, NANOS2, EPHA4, IKZF1, WWTR1, AMTN, OSR1, BCL9, NUMB, AP3B1, TRPS1, ZP3, S100A10,
SPEN, LRP8, PDGFA, KAT6A, PIAS2, BMP4, HMGB2, INF2, MT3, CYLD, SYNGAP1, ZC3H12A, ACVR1C, DDAH1, FGF9, HLX, JUND, MAFG, RMP64, PDE3B, CAPN3, EVI5, SP6, TFAP2B, HAP1,
PAX3, MYRF, CARMIL2, XRCC6, SASH1, PTH, PPP2R1A, TBC1D10B, LGMN, CRP, UMODL1, LAMA5, CLOCK, TIMP2, ASIC2, TCFL5, CDK5R1, HCK, NLGN1, STAT3, ROCK2, P2RY12, SOX8, POLR2F, PLXNB1,
ZNRF3, MED17, PARVB, ALDOA, PPARGC1B, ADRA2C, SYNE3, ENPP1, ATAT1, IFT122, TBC1D19, DRD2, ZIC3, TENM3, PIK3R1, SOCS3, POR, HOXA2, GHSR, TRIB2, HIF1AN, PBLD, MIA3, IFT140, SUFU,
TBR1, MACROH2A1, PKDCC, TET1, ATF5, E4F1, IL4R, INHA, TNFSF13B, ECM1, CD109, MARCHF5, ADAMTS12, IL10, MAP1B, SCRT1, GDI1, TRIM11, IL17A, ARX, SLC26A5, JAK3, EXOSC3, BDNF, ERBB4,
PAX8, ID3, IL1B, P2RX7, IQGAP3, PROX1, SPI1, CRX, NR2C2, TMEM176A, TLR2, BIN1, SMARCA4, OTP, SIRT2, TRPV2, KIT, SLIT2, STMN2, CUX2, CMTM5, REG3G, TMEM79, EPHB1, DMRTA2,
TBC1D24, FNDC5, RTF1, CARD11, CLIC1, ZBTB16, TYROBP, SMAD7, FEZ1, ZFPM1, LEF1, HPSE, ADGRV1, RPS6KB1, PTK7, GLI2, SOX2, ACVR1, ARHGAP4, IFT88, PLCG1, BRINP3, CCL17, RACK1, GNA13,
ZRANB1, RELN, KLK8, FUZ, NKD1, SFRP1, PTPN11, GNA12, MSTN, RUFY3, METRN, CBLN2, MAPK14, NTN1, CCNB1, PDCD2, ADGRB3, VASN, CAMK4, TBC1D8, CCR2, SNAI1, FBXO7, ADRA2B, PA2G4,
SOX13, CCL3, ACVR2B, SPDEF, HDAC4, TNFSF9, ANGPTL4, HPN, YBX3, GPRASP3, HYAL1, KLF13, BOC, KATNB1, TRADD, PRDM16, DLX1, PARD3, CDK5RAP1, ITGB3, RARRES2, BRINP1, FLT4, NUPR1, FGD1,
LYN, TWF2, VWC2L, TRIM67, LPAR1, UCMA, ARHGEF1, MEF2A, RNF207, CNOT1, NOCT, IAPP, TBX3, FOXF1, WNT4, SLC6A3, CDC42EP4, ESRRA, FGF13, GRM5, BRCA2, CNOT3, IL7R, MED27, NCOA1,
INHBA, PRAMEF2, HES1, CHRNA3, ODAD3, RNF6, CD101, SMARCD3, BMERB1, FOXO1, SRGAP2, ANKH, SFRP4, CACNA1A, DMRT3, RELA, TMEM100, SNAP25, CACNA1C, WNT5B, LRRC17, MAF, LPL, BAX, MSX1,
LMTK1, FGD3, CD83, MEPE, RIF1, RAP1A, TSC22D3, HAX1, IKZF3, CXCL13, WNT7B, TBC1D1, VLDLR, RUNX2, SOCS5, TNFAIP3, NEUROD4, IRF1, DPPA2, LILRB4, MAP3K8, F3, FBXO22, PLA2G10, NRXN1,
IL23R, ADAMTS7, COL14A1, LGR4, ZMYM6, VASH2, TBC1D17, PTBP3, FMNL1, KEAP1, BNIP3, PRKN, LRP5, TP53, ADCYAP1, GJA1, IL5, DMPK, PML, NF2, DNM1L, MAPK11, GPR161, GLG1, WNT5A,
RAC3, CSNK1G1, JUN, ACVR1B, TNFSF11, PQBP1, MAPT, PGLYRP1, PDGFRA, PGLYRP3, MAGED1, IFNB1, CENPF, WNT11, RREB1, TFAP2C, WWC2, AREG, TBXA2R, IL20, WNT2, HSF4, GTF2I, CYFIP1, IL4,
ARSB, LTA, CD40, DCSTAMP, PDZD8, CRIPTO, SULT1E1, MET, ELAVL1, ARF6, ADGRB1, CDC42EP3, C1QC, ID1, RIOX1, ZFPM2, DCT, SMAD2, TNF, FAM20C, TRIB3, APLF, POLR2A, SSH1, MAML1,
BMP2, SKI, HEY2, OMA1, FOXP4, NFE2, SDHAF2, ITPKB, VDR, PRAMEF22, CCL2, H1-8, XK, IL6R, CD3E, PTGIS, MAGI2, CHRNB2, SOX6, PRKACB, PRKACA, SPTBN4, PPARGC1A, CALR, CRHR2,
CDH4, PRL, SEMA4D, MRTFB, FLCN, VASH1, SSBP3, N4BP2L2, RHOU, CD80, ISL2, CCR3, CAV1, DLK2, ITGAV, RGS6, THOC5, RLN2, PDPN, GSK3B, MMD, CD74, SSH2, WDR77, TERF2,
POLR2G, TNMD, TNFRSF11B, SIX3, NEFM, FZD2, CX3CL1, MED21, CDC73, CREB1, IGFBP3, GOLGA4, BCL2, INPP5J, PALM, TBC1D22A, SPTA1, EMP2, CBLB, CX3CR1, ADGRG1, CRB2, SEZ6, PI16, NOG,
LPIN1, FOXN1, UNC5D, USP2, EPS8, SCX, FGD4, EFNA1, CDK1, FLVCR1, HEXB, ING2, STRA8, EGR3, STAT5B, SFN, FGD2, REG3A, VRK3, FGF16, EREG, AKAP6, COBL, BCL6, PTEN,
DDR2, MGLL, LIMS2, PTK2B, HMGN1, CNTN1, BCL11B, APCS, PRKCB, MORF4L2, ERBB2, AXIN2, CCL11, ANP32B, OSTN, PTK6, TMBIM1, GREM1, EOMES, SPOCK2, CTHRC1, HDAC9, IFNL1, MED30, FSTL3,
CORO1B, HNF4A, MAFB, PPIB, MARK2, ACTR3, KEL, KIAA0319, RHEB, BTG1, IGLON5, SMAP1, RPS19, MYH6, POLR2H, LRRC4B, FLT3, OBSL1, NKX3-1, SOSTDC1, ENPP2, DMTN, FOS, PTPN2, SRCIN1,
TBC1D9B, METRNL, HEYL, ANXA3, SPARC, SUPT6H, KCTD11, DVL2, LCK, GDF3, ABCG1, SCRT2, ISG15, L3MBTL1, LIF, FGFR4, FBLIM1, SH3KBP1, RARA, PAX2, SOX14, MAEL, RPS6KA3, DRAXIN, LZTS1,
MYL12A, GATA1, GSK3A, KLK3, CD2, FLRT2, AXL, S1PR1, FGF2, NFE2L2, WARS1, FGFR3, IGSF5, PHOSPHO1, AGTR2, MYOC, RORC, BCL2L11, RBM38, RRAS, HOXA7, XDH, MED12, TGFBR1, DKK1,
SCT, HOXC11, SULF1, GPAT4, TGFB3, CDH1, LRRC4C, CDX2, DLG1, TNFRSF1A, BIRC2, CREBL2, HLA-G, AVIL, FAS, HRG, CDON, NFKBID, SHANK1, MUSK, FGR, HOXB7, FGF7, TWSG1, SP7,
MBD5, PAX7, ZNF385A, PRKX, LMNA, APOLD1, COL3A1, ITM2C, RBP4, MEIS1, GATA6, HDAC1, NEDD4, ANGPT2, ZMYM3, HMGB3, ADAMTS9, IFITM5, POU3F2, PPP1R16B, CELA1, CSNK1G3, TRPV4, S1PR2, XRCC2,
S1PR3, ADIG, LAMA3, ZNF703, MED28, AGTR1, GAL, TRAF6, IL27RA, INSM1, ARHGDIA, CD46, POLR2C, SETD3, FOXS1, MYO10, FUOM, HOXB3, BEND6, SYNDIG1, SFRP2, STK11, ADD1, IRAK3, SMAD3,
TBC1D2B, RORA, MYADM, NUAK1, LAMA1, F2, SSH3, KL, ARHGEF18, RSL1D1, CCND1, BCOR, IL6ST, NGF, COL4A3, CD36, NLGN2, LIMD1, FOXJ1, NCOA3, WASF3, GPR68, NEFL, ARHGDIB, BHLHA15,
SHANK3, BGLAP, CORO1A, CAPRIN1, KITLG, ANKRD17, TNFSF4, BRCA1, CFL2, ETV5, IFT20, TNFRSF13C, GATA4, ULK2, IST1, ADIRF, LPAR3, CACNA2D2, MTMR2, TCF12, AHI1, SRF, RCOR1, TRIM16, EYA1,
PIWIL2, TPH1, MED1, AURKA, TBC1D16, TBC1D5, DEAF1, AGRN, PDLIM5, NPR1, ATRAID, DUSP10, RAP2A, SLIT1, C15orf62, PTPRO, RNF112, SRY, MYB, SARM1, CAMSAP1, STK4, IFITM1, PARVA, NGFR,
EPB42, DPYSL2, PNP, FBXW7, NSD2, TBC1D10A, MIB1, NELL1, NEGR1, SKIL, TBC1D7, PRDM6, FMNL2, IL36G, CAMK2B, MAPK7, EIF2AK3, GNAS, IL12A, POLR2L, CCDC88A, RAC1, MTF2, MEX3C, PRKD2,
TULP3, SPINK5, PHIP, SMAD5, WNT2B, ASPM, RET, FGFR2, UBE2V2, LTK, YWHAH, RHOB, ZSWIM6, DKKL1, CFAP410, SETD1A, APP, ESR1, THPO, FGF8, CUL7, PXN, MAPK1, SS18L1, TWIST1,
KMT2E, CASP8, PPP2R3C, DLL4, RAB17, CYSLTR1, PRKD1, SFMBT1, EPAS1, KANK1, GDF9, PRDM1, KDR, BMP10, SAV1, AAMDC, EZR, CXCL9, MYH9, HOXA5, SMC1A, CDC7, GCM1, CDC42EP1, BAMBI,
RCC2, ECT2, SPAG9, ARHGEF15, JAG1, GLIPR2, PRDM14, GRID2, SHH, IL1A, PAQR3, PLAG1, NR1H3, TBC1D15, ALOX12, ROR2, RAP1GAP2, C1QL4, CIB1, WWC3, LMO4, TFAP2A, IL17F, HTR2A, VDAC3,
EHD1, GLI3, IL3, DACT3, RXRA, ENC1, MAPK8IP3, ATG3, MOB2, AKT1, HES3, PDCD10, TBC1D13, STAB1, MMP20, STRIP2, ID4, KLHL41, GDF15, MTOR, ALOX15B, NR0B1, SPNS2, BBS2, CEACAM5,
CITED1, MED10, SIRT1, OGT, BBS12, CER1, VIL1, C3, SETX, TBC1D20, HNF1B, CA2, YAP1, RARG, HES7, WNT7A, FZR1, PRAMEF16, FSHB, MED24, DMBT1, TG, GH1, TLE6, LGALS1,
TSHZ3, FOXP3, LOC102725035, OMG, TNKS2, GNAQ, LNPK, ESRRB, ASPA, NOTCH1, NTRK1, PGF, WNT6, RASSF2, TBC1D22B, SGSM3, LDB2, TAF8, ZEB2, DLC1, MMRN2, ADAMTS20, BMP2K, KRIT1, CAMK1D,
POU1F1, ATP8A2, BARHL2, NFKBIA, TGFB1, PRKCI, SERPINB7, ADCY6, RPS6KA6, ZNF268, IL2RA, OSR2, GFI1, CDK6, KRAS, ATP10A, ETV4, JUP, PTBP1, RAI1, RBPJ, LRRK2, FITM2, FERMT2, PROK1,
NKX2-5, SHROOM3, HTRA2, NRG1, SIX4, GPR21, PALM2AKAP2, SPOCK1, CITED2, DAB2, EDNRB, ATOH1, WNT3, LAMA4, TBX6, BNIP2, APOH, VPS72, THRA, SEMA5A, CXCL10, PBX1, FIS1, CCL13, SERP1,
TGFB1I1, IQCB1, RTN4R, PDE3A, PAX6, TBX5, HOXB4, CYP27B1, SCARF1, RNF10, SENP1, TERT, CHRD, DIS3L2, CARM1, TLR3, SRGN, SIX2, PAX4, PDGFRB, FRS2, VEGFC, ASB4, HOXA11, LMO2,
ADM, ZNF675, CFLAR, CD28, NKX6-2, MEF2C, DGUOK, NEUROG3, ARHGAP15, CAPRIN2, EPHA3, RXRG, FOXD1, CAPZB, FN1, BRWD3, WNT10B, WWC1, MEDAG, TSPO, SUCO, OLFM4, STK25, NCOR1, SOX17,
GDNF, VANGL2, USH2A, CDC42, TWIST2, MUL1, CXCR4, FGF23, FTO, IL27, FRMD7, DICER1, FIG4, CEND1, MKX, NR5A1, POLR2E, SNX3, WDPCP, NAP1L2, POLR2B, EPB41L3, GDPD5, FES, HOXD13,
JUNB, SCGB3A1, RBM19, BHLHE41, PMP22, NR1H2, DAPK3, SHTN1, PTPN6, ZC3H8, NKX6-1, LST1, KIDINS220, PTCH1, ICAM1, ATF1, TRIM32, FGB, NODAL, EGF, MAFF, IL15, RAG1, ADM2, THY1,
OLIG2, PTHLH, NREP, AGGF1, LTBP3, ARNT, MYCN, PADI4, XRCC5, TBX18, IL23A, TGFBR2, BMP1, NFYA, FOXA1, NRK, YBX1, HSPB1, CNMD, FZD1, LBX1, GNA11, ZNF536, MSR1, ZPR1,
NKAP, MED7, UTS2, LDB1, MYH10, RFX4, NR1D2, SERPINF1, PHOX2B, COL5A1, IL12B, TGFB2, CNOT2, OFD1, VHL, ADRB1, TNFSF14, EIF2AK2, CARTPT, HDAC7, GAMT, AP1AR, PTPRD, USP19, POU4F1,
PRAME, CD276, FGF20, CLPTM1, MYOG, SERPINE1, SFRP5, ATP6AP1, NPNT, DAB1, SOD1, HMOX1, SMAD9, HMG20A, ADGRB2, DMRT1, MBNL3, PRAMEF6, RBM24, CDK5RAP3, GPC1, GNRH1, TAL1, FOXP2, PLCB1,
PALMD, SIPA1L1, CREBBP, ITGA7, CDKL5, MKKS, MAP2K1, TTBK1, RUNX3, ZNF335, IL36B, BCL9L, MITF, CSF2, PKP2, VRK1, FBXW8, FKBP1B, DNM2, VSIR, ARAP3, SLC6A4, SEC24B, SOD2, COL1A1,
FGF3, XBP1, LARP4, MEIS2, TLCD3B, FGG, CTLA4, FOXA2, NMRK2, DOCK7, S100A13, NTM, TFE3, ZHX2, LINGO1, ZFP36L2, SPP1, NR1D1, FASLG, CDC20, PGLYRP2, MYOD1, IL18, PLK5, TCF3,
GHRL, HEMGN, FOXO4, IFT54, MAPK8, GDF11, DMRT2, RUNX1, ITGB1BP1, CCBE1, KLF4, TSPAN12, ETS1, RAB7B, ZKSCAN3, MGP, FOXM1, EZH2, COL5A2, FOXD3, HLA-DOA, RHOJ, NBR1, TLX2, ITCH,
NPY1R, NSMF, BRINP2, ACVR2A, EAF2, CD53, RIPK1, PRKCH, CLC, DRD3, HGF, ZNF277, PAX9, HOPX, CCSAP, WNT9A, SKIC8, HPS4, BRWD1, TLR4, HMGA1, ITPKA, CIT, NEURL1, HDAC6,
TCF7L2, TBX21, FZD6, PAXIP1, PCM1, GRHL3, SOST, HOOK3, INSIG1, ANAPC2, IHH, HIPK2, CUX1, MAP2K6, NOTCH3, OPTC, PRLR, HOXD3, MACROH2A2, ETV2, MYF5, CBFA2T2, KNDC1, PRPF40A, TBX19,
LATS2, OPRM1, FXN, ISL1, SALL1, EGR1, ANKAR, GAS2, RAPGEF1, ANXA7, SMURF2, SCIN, WNT10A, TBC1D30, SIX1, CXCL14, GPR173, BMP6, HDAC3, GRHL2, IFNG, ARHGEF7, CAV3, ZBTB1, RNF41,
NTF4, GPER1, AQP1, EFEMP1, CXCL12, NUMBL, RFX3, CHAD, EPHB2, TBCCD1, FLT3LG, FST, EPO, RHOA, PDGFB, GABPA, AGT, TACSTD2, PRKCA, KLF5, RETN, SS18, SOX5, ATG5, FGFR1,
RB1, VAT1, TNFSF13, MAPK9, HHEX, FOXO3, POLR2D, STC2, MELTF, SNAPIN, SASH3, NRAS, RABGAP1, CXCR2, ABL2, PAF1, MMP11, CSNK1D, IL1RAPL1, LIMS1, GAS6, EPHA2, SERPINB3, NET1, DIXDC1,
DIO3, BAIAP2, BMP5, HES5, TESPA1, LIG4, SIGLEC15, STAG2, ACSL6, SORL1, MEGF10, TMEM176B, PYGO2, THBS1, MAP2K5, LDLRAD4, ULK4, SOX9, DAB2IP, ARHGEF2, CSN2, BBS4, CARMIL1, SCN1B, NKX2-1,
LRP6, FGA, PLA2G2A, NPHP3, THBS2, KDM1A, NEUROG1, LFNG, LTF, MAPK12, IGFBP5, C5, CHN1, NAB2, CMKLR1, NKX2-2, DPYSL3, NF1, DUSP6, LUC7L, DBN1, KRT17, RGS14, NRARP, NRCAM,
HOXA9, CAMP, GJD4, POFUT3, IRF7, OLFM1, DUOXA1, DLX5, GPX1, PHLDA2, SLC46A2, DVL3, MBP, SOX10, NOS3, NOTCH2, ATXN1L, FGF1, FOXC2, LMX1A, SEMA7A, BMPR1B, RIPK2, BMPR2, MAMSTR,
NEUROG2, POFUT2, INPP4B, PRXL2A, ASCL1, SEMA3E, ASMT, LIN28A, FNIP1, VNN1, GAS7, SNW1, EPHA1, IGF1, RPS6KA1, ATP11C, NANOG, JPH2, AQP3, CMA1, STK3, CNTF, PROM1, OXTR, USP6NL,
LRP4, IL34, SMO, TTL, APBB1, RAG2, TNFRSF12A, FSHR, MAD2L2, FOXP1, CSF1, MIXL1, GPM6B, MATN1, BTK, HDAC2, PPARD, STRAP, VIM, CSF3, ROBO2, PRAMEF1, GFAP, CXCL8, NKX6-3,
KATNA1, SOX4, CTSH, SALL4, HOXD11, CDC42SE1, ID2, TCF7L1, FAT4, RND2, CYSLTR2, METTL3, AMIGO1, ASXL1, MACF1, GPR55, MAG, EHD2, NTN4, JDP2, KIF20B, NTF3, CCN2, EVI5L, SMAD4,
BASP1, POU4F2, ROBO1, VRK2, DISC1, ACE, NAB1, OXT, VEGFA, STAT1, FEZF1, FGF10, NEK4, LTBP4, CD27, WTIP, CEBPA, CD34, SOX3, DIAPH1, IL7, S1PR5, CSF1R, THBS4, SERPINF2,
FERD3L, SPART, SEMA3A, CFL1, CELF1, ITGA3, CDH2, MTDH, PLXNB2, PDLIM7, PRMT1, PREX1, DLL1, NDFIP1, GDF6, ARAP1, BLOC1S5, AFG3L2, ABCA1, HIPK1, DDX5, ADRB3, CDK5RAP2, NFKB1, THOC1,
EPHB3, PSEN1, COCH, ULK1, MMP24, ERMN, CUL4A, GDF2, BAD, PIK3CA, PNPT1, TBC1D10C, MECP2, ELL3, HOXB8, NLGN3, WT1, PTK2, RBM15, PLXNA4, BTBD7, KDF1, KIF14, RTN4, ITGB2,
NEUROD1, ZFP36, TIMP1, NTRK2, TIE1, PPP2CA, NPPB, IL13, MIF, SOX15, CDC42EP2, MESP1, DCC, PAK3, PDCL3, MIEF2, GHRH, TXLNG, PTPRZ1, ACIN1, PID1, AP3D1, ABL1, SPRY1, CREB3L1,
CTNNA1, ZBTB46, TP73, TNFRSF21, CNTN2, ISLR2, ZSCAN10, AHSG, CDH15, NPTN, MYDGF, MYH14, CCN1, OTX2, ADA, HEY1, CPB2, GATA3, SH3D19, CD86, PACSIN1, VWC2, ANKRD1, ERRFI1, ANKRD54,
NOTCH4, PURB, SPHK1, BCL2L12, NDRG4, SPR, NRXN3, ANKRD26, BRAF, GORASP1, NCMAP, CTTN, NEK5, CFDP1, ARHGAP35, INS, SERPINE2, IL21, TMEM64, IDO1, ADAM8, APC, CHD7, TUT4, NPR2,
ZNF358, YWHAG, LOXL2, TOB2, CYP26B1, PTPRG, PRELID1, IL2, WNT9B, ABCA5, CHI3L1, SMYD1, POPDC1, LEP, EFNB2, ERAP1, GCNT2, MED15, TBC1D2, CD24, ZNF135, MED14, RGCC, SMC3, PLK2,
NTN3, TCL1A, TCF4, BLTP1, CNR1, GPR37L1, PLXND1, LILRB1, PTPRM, APOE, NEK6, PLEKHB1, FGD6, HSF1, SEMA4F, FOXC1, HTR2C, MYC, PRAMEF17, PF4, STAR, TOB1, SRRT, PGLYRP4, PRPF19,
CEBPB, EDN1, VPS33A, CTNNA2, APOA1, TBC1D14, MIEF1, SMAD1, CDC42EP5, PHF14, CLCF1, FYN, AMOT, INSR, KLF10, ZHX3, RARB, STATH, SRGAP2C, RBM4, CYB5D2, PTF1A, S100B, PLPP7, LSAMP,
ROCK1, PRKCZ, RC3H1, FLT1, CBLN1, SEPTIN7, STK24, IL12RB1, EDNRA, NTRK3, JAK2, MYLK3, SUZ12, KRT84, UTS2R, ZEB1, CTR9, TBX1, MEN1, EPB41L5, SLC39A12, IL6, CPEB3, CDC42SE2, ACACB,
ZNF16, DLL3, IFNA2, GDF5, RASA1, NGEF, SGPL1, SART1, SEMA3F, FGD5, ARC, POU5F1, MYF6, IL1RN, GDF7, SRPX2, NFAM1, SOX11, WNT1, COL4A2, FEZF2, CDH3, NCS1, FLNA, MYOCD,
NRP1, CCL7, TAOK2, PINK1, XRCC4, C3AR1, SHOX2, TMIGD2, DVL1, MSX2, FRZB, ANGPTL3, CDKN2A, LRG1, TENM4, HMGA2, NDEL1, IRX3, ATXN2, DDX17, RNH1, CSNK1G2, MFF, ZMYM4, WIF1,
AXIN1, HMG20B, ADGRA2, IL36R, LMO3, EDN3, CDKL3, PLAC8, LHX1, CNTN4, FGF18, BTC, OVOL2, UQCC2, TESC, PLXNA3, CCL24, HAND2, ANKRD2, HDAC5, RAPGEF3, VAX1, NPPC, FBN2, DLX2,
ADIPOQ, MTPN, ANGPT4, DYNLT1, KLK6, CDKN2B, CDK5, RHOQ, TBX20, TIAM1, HMGCR, WNT3A, STAT5A, CST3, PDE5A, CTNNBIP1, NECTIN1, DTX1, TEK, MAN2A1, BMPR1A, OCSTAMP, TTBK2, ASCL2, ASPN,
SEMA4A, PHB2, TEAD3, CDKN1B, MYL12B, FADS1, GHR, MKLN1, PDCD6, FMNL3, BMAL1, GSX2, POLR2I, CSNK1A1L, PTGS2, CTDSP1, RAMP2, GHRHR, POLR2K, ZAP70, CSNK1A1, CCR1, WASHC2C, FZD7, BLOC1S6,
NEO1, ARPC2, METTL14, TGIF1, TBX2, APOB, DACT1, GPAM, OPCML, NIPBL, SNAI2, ZFHX3, PER2, RBFOX2, CCL19, PRICKLE1, C1QBP, PRAMEF15, C6, PPARG, TNR, POLR2J, KRT36, SMOC1, TBC1D21,
RAB11A, CYP1B1, SH3PXD2B, PPARA, RAPGEF2, NEUROD2, GSN, B4GALT1, TRIOBP, HIF1A, FGF4, SP100, DHODH, TTC3, WDR1, TTPA, ADRB2, CETP, NKX3-2, ADAM9, UNCX, PAFAH1B1, ACVRL1, BMP7, IRF4,
DSCAM, CDC50A, MMD2, HRAS, FKBP4, LEO1, ITGB1, SYK, DDIT3, WDR36, REST, WEE2, NDNF, NCKAP1L, FADD, ILK

Link: http://amigo.geneontology.org/amigo/term/GO:0050793
